# nucleus (part 3 of 9)

Organism: Mus musculus
Source: Gene Ontology annotations
Aspect: cellular component
Further genes annotated only to more specific terms: 3701
Evidence codes: EXP inferred from experiment; IBA biological aspect of ancestor; IC inferred by curator; IDA direct assay; IEA electronic annotation; IEP expression pattern; IGI genetic interaction; IMP mutant phenotype; IPI physical interaction; ISA sequence alignment; ISO sequence orthology; ISS sequence or structural similarity; NAS non-traceable author statement; TAS traceable author statement

A membrane-bounded organelle of eukaryotic cells in which chromosomes are housed and replicated. In most cells, the nucleus contains all of the cell's chromosomes except the organellar chromosomes, and is the site of RNA synthesis and processing. In some species, or in specialized cell types, RNA metabolism or DNA replication may be absent.

Genes annotated directly, continued:
- Syk: located in, IEA; ISO PMID:23071339
- Tdp1: is active in, IBA | located in, IDA PMID:17948061; EXP PMID:20339383; IEA
- Nradd: located in, IDA PMID:15280425; IEA
- Foxa1: is active in, IBA | located in, IDA (part of bladder) PMID:15389796; IDA (part of prostate gland) PMID:15389796; IDA (part of Purkinje cell; part of cerebellum Purkinje cell layer) PMID:15567715; IDA (part of pharynx) PMID:15567715; 9 more
- Atp1b4: located in, IDA (part of muscle cell; part of skeletal musculature) PMID:14656723
- Ankra2: is active in, IBA | located in, IGI with UniProtKB:Q9UQL6 PMID:16236793
- Wdtc1: located in, IDA PMID:17767906; IEA
- Pgbd5: is active in, IBA | located in, IDA (part of brain) PMID:24180413; IEA; ISO
- Stat4: is active in, IDA PMID:20876105; IBA; ISO | located in, IDA PMID:12213961; ISS; IEA; ISO
- Rag1: is active in, IBA | located in, IDA PMID:8284210; IEA
- Meioc: is active in, IBA | located in, IDA PMID:28380054; IEA
- Elk3: is active in, IBA; IEA; ISO | located in, IDA PMID:12975317; IDA PMID:20304071; IEA
- Gtf2b: is active in, IDA PMID:24244602; IBA | located in, IDA PMID:18722179; IDA PMID:22227519; ISS; IEA; 1 more
- Kctd19: located in, IDA PMID:33961623; IDA PMID:34075040; IEA
- Cpsf6: located in, IDA PMID:18032416; ISS; IEA; ISO
- Npas1: is active in, IBA | located in, IDA PMID:15347806; IDA (part of CNS neuron (sensu Vertebrata); part of cerebral cortex) PMID:15635607; IDA (part of CNS neuron (sensu Vertebrata); part of olfactory lobe) PMID:15635607; IDA (part of globus pallidus) PMID:20181579; 1 more
- Rassf2: is active in, IBA | located in, IDA PMID:22227519; ISS; IEA; ISO
- Ddx5 (DEAD box helicase 5): is active in, IBA | located in, IC PMID:15464984; ISS; IEA; ISO
- Anapc16: located in, EXP PMID:20360068; IEA; ISO
- Gpx4: is active in, IBA | located in, IDA PMID:11344099; IEA; ISO
- Tcf3: located in, IDA PMID:12200424; IDA PMID:14573534; IDA PMID:15322112; IDA PMID:17507657; 5 more
- Rbm11: is active in, IBA | located in, IEA; ISO PMID:21984414
- Tesmin: is active in, IBA | located in, EXP PMID:11803038; IDA (part of spermatid) PMID:12606435; EXP PMID:31916570; IDA PMID:31916570; 1 more
- Foxe3: is active in, IBA | located in, IDA PMID:17064680; IEA; ISO
- Tacc1: located in, EXP PMID:20078863; IEA; ISO
- Prox1: is active in, IBA | located in, IDA PMID:11850194; IDA (part of liver) PMID:19023449; IDA (part of lens) PMID:19023449; IDA PMID:19091769; 6 more
- Crebl2: is active in, IBA | located in, IDA PMID:21728997; IEA
- Ajuba: is active in, IBA | located in, IDA PMID:18331720; IDA PMID:18347060; IDA (part of 2-cell stage embryo) PMID:19376971; IEA; 1 more
- Bcl11a: is active in, IBA | located in, IDA PMID:10744719; EXP PMID:18681895; IEA; ISO
- Polr1b: located in, IDA PMID:9236775; IEA
- Bmal1: is active in, IBA | located in, IDA PMID:12897057; EXP PMID:16980631; IDA PMID:20861012; IDA PMID:22208286; 5 more
- Hnrnpr: located in, IDA PMID:10734137; ISO
- Sox15: is active in, IBA | located in, IDA PMID:10821863; IDA (part of myoblast) PMID:15367664; IDA PMID:15863505; EXP PMID:17363903; 1 more
- Ess2: located in, IDA PMID:9499415; ISS; IEA
- Chek1: located in, IDA PMID:11555636; EXP PMID:15710331; EXP PMID:9382850; IEA; 1 more
- Map2k2: located in, TAS PMID:19565474
- Kat14: located in, IDA PMID:19103755; IEA; ISO
- Nf2: located in, IDA PMID:15133494; IEA; ISO
- Mtor: is active in, IBA | located in, EXP PMID:16915281; IDA (part of fibroblast) PMID:18347059; IDA PMID:18381428; IEA
- Id1: is active in, IBA | located in, IDA PMID:15322112; IDA (part of endothelial cell; part of lung) PMID:17717145; IDA PMID:19796622; IDA PMID:20231428; 1 more
- Atxn7: is active in, IBA | located in, IDA PMID:12039035; IDA PMID:14613968; ISS; IEA; 1 more
- Ar: is active in, IBA; ISO | located in, IDA (part of epithelial cell; part of prostate epithelium) PMID:11105903; IDA (part of epithelial cell; part of prostate epithelium) PMID:11356695; IDA PMID:12145204; IDA (part of granulosa cell; part of ovary follicle) PMID:12801993; 10 more
- Smyd2: is active in, IBA | located in, IDA PMID:16805913; IDA PMID:20305823; IEA
- Rimbp3: is active in, IBA | located in, IDA (part of testis) PMID:17662146
- Thrap3 (thyroid hormone receptor associated protein 3): located in, EXP PMID:23525231; ISS; IEA; ISO
- Stk4: located in, IDA PMID:12384512; IDA (part of keratinocyte) PMID:18369314; IEA; ISO
- Vax1: is active in, IBA | located in, IDA (part of eye) PMID:17043310; IDA (part of retina) PMID:17043310; IEA
- Suz12: located in, IDA PMID:18483221; IDA PMID:19796622; IEA; ISO
- Lmo4: is active in, IBA | located in, IDA PMID:9860983
- Ywhaz: located in, IDA PMID:15615787; IEA; ISO
- Mab21l1: located in, IDA PMID:10556287; IEA
- Synpo2l: is active in, IBA | located in, IDA (part of cardiac muscle cell) PMID:20215401
- Txnl4a: located in, ISS; IEA; ISO; ISS PMID:18559850
- Tdg: is active in, IBA | located in, IDA PMID:15569683; IDA PMID:19966277; ISO; IEA
- Sall4: is active in, IBA | located in, EXP PMID:19483677; IDA PMID:19796622; IEA
- Tada2a: is active in, IBA | located in, IDA PMID:20562830; IEA; ISO
- Bex4: is active in, IBA | located in, ISS; IEA; ISO; ISO PMID:15958283
- Stat6: is active in, IBA; IEA; ISO | located in, IDA PMID:12093868; IEA; ISO
- Pkn2: located in, IDA PMID:12783890; IEA; ISO
- Mak (male germ cell-associated kinase): is active in, IBA | located in, IDA (part of fibroblast) PMID:21148103; ISS; IEA; ISO
- Smyd3: is active in, IBA | located in, IDA PMID:23752591; IEA; ISO
- Ighmbp2: is active in, IBA | located in, IDA PMID:19299493; ISS; IEA; ISO
- Cux1 (cut-like homeobox 1): is active in, IBA | located in, IDA PMID:11544187; IDA PMID:11839809; IDA PMID:1363085; IDA PMID:20473291; 2 more
- Zbtb20: located in, IDA PMID:11744704; IDA (part of pyramidal neuron; part of hippocampus) PMID:17301088; IDA (part of hepatocyte; existence overlaps cellular response to glucose stimulus) PMID:28327662; IEA
- Fbxw7: is active in, IBA; ISO | located in, TAS PMID:11425854; IDA PMID:18625840; IDA PMID:20208556; ISO
- Pabpn1: is active in, IBA | located in, IDA PMID:22844456; ISS; IEA; ISO
- Rela: is active in, IC PMID:35087169; IBA; ISO | located in, IDA (part of T-helper 1 cell) PMID:10227969; IDA (part of CNS neuron (sensu Vertebrata); part of cerebral cortex) PMID:11567019; IDA (part of thymocyte) PMID:11931770; IDA (part of macrophage) PMID:12527755; 16 more
- Dffb: located in, IEA; ISO; ISO PMID:15572351
- Rbm47: is active in, IBA | located in, IDA PMID:24916387; ISS; IEA; ISO
- Ciz1: located in, IDA PMID:15585571; IDA PMID:17182902; IDA PMID:20215406; IEA; 1 more
- Mkrn2: located in, IDA PMID:28378844; IEA
- Rora: is active in, IBA | located in, IDA PMID:18055760; IDA PMID:19955433; IDA PMID:22753030; IDA PMID:23723244; 2 more
- Wdr5: located in, IDA PMID:15860628; IDA PMID:19103755; IDA PMID:22514746; IEA; 2 more
- Pkmyt1: is active in, IBA | located in, IDA PMID:20083600
- Ube2w: located in, IDA PMID:21229326; IEA; ISO
- Rai1: is active in, IBA | located in, IDA PMID:15746153; IEA
- Fmr1: is active in, IBA; ISO | located in, IDA PMID:12700164; EXP PMID:16908410; EXP PMID:31340148; EXP PMID:8842725; 3 more
- Trim35: located in, IDA PMID:14662771; IEA
- Snip1: is active in, IDA PMID:11567019; IBA | located in, ISS; IEA; ISO
- Eef1e1: is active in, IBA | located in, IDA PMID:15680327; IEA
- Setd2: is active in, IBA | located in, IDA PMID:11092755; IDA PMID:18157086; IEA
- Specc1 (sperm antigen with calponin homology and coiled-coil domains 1): located in, IDA (part of 1-cell stage embryo) PMID:34166821; IDA (part of 2-cell stage embryo) PMID:34166821; IDA (part of compacted morula; part of blastocyst) PMID:34166821; IDA (part of 4-cell stage embryo) PMID:34166821; 3 more
- Prkaa2: is active in, IBA | located in, IDA PMID:10098881; ISS; IEA; ISO
- Pold3: located in, EXP PMID:27524497; IEA; ISO
- Vgll4: located in, IDA PMID:15140898; IEA
- Samd1: is active in, ISS; IBA; ISO | located in, EXP PMID:33980486; IEA; ISO
- Lrrc10: located in, IDA PMID:14751244; IDA (part of cardiac muscle cell) PMID:15830381; IEA
- Mus81: is active in, IBA | located in, IEA; ISO; ISO PMID:11741546
- Sox13: is active in, IBA | located in, IDA PMID:10871192; IDA PMID:16835393; IDA PMID:26525805; IDA PMID:9421502; 1 more
- Rnaseh1 (ribonuclease H1): is active in, IBA | located in, IDA PMID:12667461
- Alyref (Aly/REF export factor): is active in, IBA | located in, TAS PMID:10786854; EXP PMID:9119228; ISS; IEA; 1 more
- Mxi1: is active in, IBA | located in, IDA PMID:15467743; IEA
- Top1: located in, IDA (part of CNS neuron (sensu Vertebrata); part of hypothalamus) PMID:16261531; IDA (part of CNS neuron (sensu Vertebrata); part of cerebral cortex) PMID:16261531; IDA (part of CNS neuron (sensu Vertebrata); part of cerebellum granule cell layer) PMID:16261531; IDA (part of CNS neuron (sensu Vertebrata); part of cerebellum molecular layer) PMID:16261531; 9 more
- Cxxc1: located in, IDA PMID:30365547; IEA; ISO
- Mustn1: located in, IDA PMID:20130207; EXP PMID:38458566; IEA; ISO PMID:14718386
- Ppp2r5c: is active in, IBA | located in, TAS PMID:10781942; IEA; ISO
- Cdk14: is active in, IBA | located in, IDA (part of motor neuron; part of spinal cord) PMID:9202329; IEA
- Ppp2ca: is active in, ISS; IEA; ISO | located in, ISS; IEA; ISO
- Qki: is active in, IMP PMID:31868295; IDA PMID:28188285; IDA PMID:29021242; IBA; 2 more | located in, EXP PMID:11297509; TAS PMID:11892011; IDA PMID:25145264; EXP PMID:29021242; 2 more | part of, IDA PMID:10506177; IMP PMID:10506177
- Ark2c: is active in, IBA | located in, IDA PMID:23610558; IEA
- Zfp263: is active in, IBA | located in, IDA PMID:26089202; IEA; ISO
- Nanog (Nanog homeobox): is active in, IBA | located in, IDA (part of epiblast cell) PMID:15582778; IDA (part of compacted morula) PMID:15582778; IDA (part of inner cell mass) PMID:15582778; IDA (part of embryo ectoderm) PMID:15582778; 18 more
- Polr2a: is active in, ISO | located in, EXP PMID:24207025; IDA PMID:26346254; EXP PMID:26687004; ISS; 4 more
- Calb1: is active in, IBA | located in, IDA PMID:10741426; IDA (part of CNS neuron (sensu Vertebrata); part of corpus striatum) PMID:10828532; IEA; ISO
- Prkca: located in, IDA (part of 2-cell stage embryo) PMID:10882525; IDA (part of 4-8 cell stage embryo) PMID:10882525; IDA PMID:14613966; IDA (part of animal zygote) PMID:15590069; 3 more
- Rev1: is active in, IBA | located in, IDA PMID:16857592; IDA PMID:16982685; IEA; ISO
- Gtf2ird2: is active in, IBA | located in, IDA (part of skeletal muscle fiber) PMID:22899722; IEA
- Taf7: is active in, IPI with Ercc1 PMID:22323595; IEA; ISO | located in, EXP PMID:10438527; IDA (part of spermatocyte) PMID:12665565; IDA (part of liver) PMID:22323595; IEA; 2 more
- Rnf111: is active in, IBA | located in, IDA PMID:11555636; EXP PMID:14657019; IDA PMID:16601693; IEA; 1 more
- Dusp16: located in, ISO; ISO PMID:11489891
- Aim2: is active in, IDA PMID:27846608 | located in, IEA; ISO
- Ptk2b: located in, IDA PMID:19880522; IDA PMID:24841674; IEA; ISO
- Mta1: located in, IDA PMID:11483358; IDA PMID:15978591; IDA PMID:16462733; EXP PMID:20682799; 7 more
- Bltp1: located in, NAS PMID:16545529
- Pitx2: is active in, IBA | located in, IDA (part of eye) PMID:10822271; IDA (part of lower jaw tooth) PMID:10822271; IDA PMID:19531352; IDA PMID:18458156; 2 more
- Spata33: is active in, IBA | located in, IDA (part of spermatocyte) PMID:23844118; IDA (part of spermatogonium) PMID:23844118; IEA
- Rax: is active in, IBA; IEA | located in, IEA
- Btrc: is active in, IBA | located in, EXP PMID:11735228; IDA PMID:18929646; IEA
- Eya3: is active in, IBA | located in, EXP PMID:10490620; IDA PMID:14628042; EXP PMID:14628052; ISS; 2 more
- Th: located in, IDA PMID:15643613; ISS; IEA; ISO
- Riox2: located in, EXP PMID:16533354; IDA (part of T cell) PMID:19561615; IEA; ISO; 1 more
- Nfatc4: is active in, IBA | located in, IDA (part of neural tube) PMID:11439183; IDA (part of head somite) PMID:11439183; IDA (part of trunk somite) PMID:11439183; IDA PMID:16803872; 7 more
- Agbl5: located in, IDA PMID:17244818; IEA; ISO
- Scml1: located in, IDA (part of spermatocyte) PMID:27165042; IDA (part of oocyte; existence starts and ends during pachytene) PMID:27165042
- Ccndbp1: is active in, IBA | located in, IEA; ISO PMID:12437976
- Mcm4: is active in, IBA | located in, NAS PMID:22474384; ISS; IEA; ISO
- Tubb5: located in, IDA PMID:18480465
- Banp: located in, IDA PMID:10940556; EXP PMID:12494467; EXP PMID:15371550; EXP PMID:16166625; 2 more
- Glis3: is active in, IBA | located in, IDA PMID:14500813; IEA
- Cdk4: is active in, IBA | located in, IDA PMID:10082561; IDA PMID:12917627; IDA (part of gut endothelial cell; part of hindgut epithelium) PMID:15645444; IDA (part of gut endothelial cell; part of colon epithelium) PMID:15645444; 7 more
- Celf4: is active in, IBA | located in, IDA (part of amacrine cell; part of retina) PMID:23932931; IDA (part of retinal ganglion cell; part of retina) PMID:23932931; IEA; ISO; 1 more
- Tada3: located in, IDA PMID:20562830; IEA; ISO
- Zfp335 (zinc finger protein 335): is active in, IBA | located in, IDA PMID:23178126; IEA; ISO
- Mbd2 (methyl-CpG binding domain protein 2): located in, IDA PMID:11274056; IDA PMID:17546630; IDA PMID:9774669; ISS; 2 more
- Themis: is active in, IBA | located in, IDA PMID:19597497; IDA PMID:19597498; EXP PMID:19620281; IEA
- Foxd3: is active in, IBA | located in, IC PMID:8798505; IEA
- Dnajc27: located in, IDA PMID:24746703; IEA
- H2bc1: is active in, IBA | located in, IDA (part of spermatid) PMID:17261847; EXP PMID:23884607; IDA (part of oocyte) PMID:24506885; IEA
- Vax2 (ventral anterior homeobox 2): is active in, IBA | located in, IDA (part of optic cup) PMID:17043310; IEA
- Rfxap: is active in, IBA | located in, IDA PMID:11486010; IEA; ISO
- Phax: is active in, IBA | located in, IDA PMID:10786834; IEA
- Kat5: is active in, ISO | located in, NAS PMID:14966270; EXP PMID:28694333; ISS; IEA; 1 more
- Pygo1: located in, IDA PMID:15574752; IDA PMID:17425782; IEA
- Arid3a: is active in, IBA | located in, IDA PMID:15456761; IEA
- Celf2: is active in, IBA | located in, IDA (part of heart) PMID:15830352; IDA (part of heart) PMID:19075228; IEA; ISO; 1 more
- Fto (FTO alpha-ketoglutarate dependent dioxygenase): is active in, IBA | located in, IDA PMID:17991826; IDA PMID:19234441; EXP PMID:19680540; IEA; 1 more
- Babam1: located in, NAS PMID:20656689; ISS; IEA; ISO
- Pbx1: is active in, IBA | located in, IDA (part of telencephalon) PMID:10842069; IDA PMID:11010815; IDA (part of mesenchymal stem cell; part of 2nd branchial arch mesenchyme derived from neural crest) PMID:11566859; IDA (part of mesenchymal stem cell; part of future arm mesenchyme) PMID:11566859; 11 more
- Ier3: is active in, IBA | located in, IDA (part of fibroblast) PMID:20467439; ISO; IEA
- Dpy30: located in, ISS; IEA; ISO; ISO PMID:17500065
- Anp32e: is active in, IBA | located in, IDA PMID:11430900; IEA; ISO
- Max: located in, IDA PMID:20434984; IDA PMID:22770845; IEA; ISO
- Brd7 (bromodomain containing 7): is active in, IBA | located in, IPI with UniProtKB:Q9NPI1 PMID:10526152; ISO; IEA; ISO PMID:11025449
- Ovol2 (ovo like zinc finger 2): is active in, IBA | located in, IDA (part of epidermis basal layer) PMID:17049212; IDA (part of basal cell of epidermis) PMID:24735878; EXP PMID:36228616; IDA PMID:9468311; 1 more
- Prkcg: located in, IDA (part of 2-cell stage embryo) PMID:10882525; IDA PMID:14613966
- Hdac8: located in, TAS PMID:12711221; ISS; IEA; ISO
- Hnf1b: is active in, IBA | located in, IDA PMID:1363228; IDA PMID:14656222; IDA PMID:15067314; IDA PMID:15509593; 11 more
- Dcun1d5: is active in, IBA | located in, IDA PMID:29958295; ISS; IEA; ISO
- Taldo1: is active in, IBA | located in, EXP PMID:27703206; IDA PMID:27703206; IEA
- Satb2 (special AT-rich sequence binding protein 2): is active in, IBA | located in, IDA (part of CNS neuron (sensu Vertebrata); part of diencephalon) PMID:15733084; IDA (part of CNS neuron (sensu Vertebrata); part of cerebral cortex) PMID:15733084; IDA (part of CNS neuron (sensu Vertebrata); part of spinal cord) PMID:15733084; IDA (part of CNS neuron (sensu Vertebrata); part of neocortex) PMID:15733084; 4 more
- Bptf: located in, NAS PMID:14609955; IEA; ISO
- Hif1a: is active in, IBA; ISO | located in, IDA (part of chondrocyte; part of tibia) PMID:11691837; IDA PMID:15016652; EXP PMID:15225651; IDA PMID:15456877; 9 more
- Zfp54: is active in, IBA | located in, EXP PMID:20624068; IEA
- Trim28 (tripartite motif-containing 28): located in, EXP PMID:10330177; IDA PMID:15469996; IDA PMID:17273560; IDA PMID:19270682; 3 more
- Srebf2: is active in, IBA; ISO | located in, EXP PMID:10397761; IDA PMID:11090130; EXP PMID:11283257; EXP PMID:29068315; 2 more
- Ager (advanced glycosylation end product-specific receptor): located in, IDA PMID:28977635; IEA; ISO
- Irf5: is active in, IBA | located in, IDA PMID:15665823; EXP PMID:18824541; IDA PMID:25326420; IEA; 1 more
- Sap130: located in, NAS PMID:28554894; IEA
- Hdgfl3: located in, IDA (part of CNS neuron (sensu Vertebrata); part of cerebral cortex) PMID:14572309; IDA (part of CNS neuron (sensu Vertebrata); part of cerebellum) PMID:14572309; IDA (part of CNS neuron (sensu Vertebrata); part of hippocampus) PMID:14572309; IDA PMID:19237540; 3 more
- Riox1: located in, IDA PMID:19927124
- Xrcc6: located in, IDA PMID:12604618; IEA; ISS; ISO
- Cebpd: is active in, IBA | located in, IDA PMID:11940593; IDA PMID:12821655; IEA
- Pxt1: located in, IDA PMID:21460186
- Mapk3: is active in, IBA | located in, IDA (part of mammary gland) PMID:11254359; IDA PMID:11726647; TAS PMID:19565474; IEA
- Pias3: located in, EXP PMID:11060035; EXP PMID:11709556; IDA PMID:14596924; IDA PMID:21812053; 2 more
- Smyd4: is active in, IBA | located in, IDA PMID:30110327; IEA; ISO
- Tasor: located in, EXP PMID:24781204; IEA; ISO
- Foxh1: located in, IDA PMID:9702197; IEA; ISO
- Stip1: is active in, IPI with Hmga1 PMID:16870469 | located in, IEA
- Gnl3: located in, EXP PMID:21132010; ISS; IEA; ISO
- Ano7: located in, IDA PMID:20056604
- Wbp11: located in, IDA PMID:14640981; IEA
- Shmt2: is active in, IDA PMID:19513116; IGI with Shmt1 PMID:19513116 | located in, ISS; IEA; ISO
- Rsrc1: is active in, IBA | located in, IDA PMID:15798186; IEA
- Rack1: is active in, IBA | located in, EXP PMID:20093473; ISS; IEA; ISO
- Evc2: located in, IDA PMID:21356043; IEA
- Hnrnpu: is active in, IBA | located in, IDA PMID:18332112; IDA PMID:22162999; IEA; ISO
- Pdcd4 (programmed cell death 4): is active in, IBA | located in, EXP PMID:12894233; ISS; IEA; ISO
- Stat3: is active in, IDA (part of type B pancreatic cell) PMID:19911006; IDA (part of keratinocyte) PMID:27830702; IBA; ISO | located in, IDA PMID:12634107; IDA (part of mural trophectoderm) PMID:12826573; IDA PMID:15096606; IDA PMID:15156153; 11 more
- Uhrf2: located in, IDA PMID:21598301; IEA; ISO; ISS PMID:14741369
- Kdm1b: located in, IDA PMID:19727073; IEA; ISO
- Pou2f2: located in, IDA PMID:11937630; IDA PMID:14978099; EXP PMID:17285328; IEA; 1 more
- Nucleolin: located in, IDA (part of embryo) PMID:9102301; IEA; ISO
- Taf6l (TATA-box binding protein associated factor 6 like): located in, IDA PMID:31005419; IEA; ISO
- Ankrd7: located in, IDA (part of Sertoli cell; part of testis) PMID:19277502
- Myt1: is active in, IBA | located in, IDA PMID:17928203; IDA PMID:9373037; IEA
- Kmt2a: located in, IDA PMID:11555636; IDA (part of fibroblast) PMID:16618927; IEA; ISO; 1 more
- Dclre1a: is active in, IBA | located in, IEA; ISO PMID:10848582
- Cpne2: located in, IDA PMID:21087455; EXP PMID:26175110; IEA
- Mesp2: is active in, IBA | located in, IDA (part of mesodermal cell; part of trunk unsegmented mesenchyme) PMID:15902259; IEA
- Akt2: located in, EXP PMID:20189988; IEA; ISO
- Cabin1: is active in, IBA | located in, IEA; ISO PMID:9655484
- Hoxa7: is active in, IBA | located in, IDA PMID:8264592; IEA
- Gbx2: is active in, IBA | located in, IDA PMID:23144817; IEA
- Agl: located in, IDA PMID:17908927
- Per1: is active in, IBA | located in, IDA PMID:11591712; IDA PMID:24154698; IEA; ISO
- Mafb: is active in, IBA; IEA; ISO PMID:27208706 | located in, IDA PMID:12917329; IDA PMID:17928203; IEA
- Cts7: located in, IDA (part of trophoblast giant cell) PMID:18776147; IEA
- Cbx4: located in, IDA PMID:16537902; ISS; IEA; ISO; 1 more
- Smc5 (structural maintenance of chromosomes 5): is active in, IBA; ISO | located in, EXP PMID:11408570; IDA PMID:20339383; IDA (part of embryonic stem cell; existence starts and ends during telophase) PMID:26919979; IEA; 1 more
- Hey2: is active in, IBA | located in, IDA PMID:11095750; IDA PMID:21290414; IEA
- Smad4: is active in, ISO | located in, IDA PMID:12543979; IDA PMID:14691138; IDA PMID:18692037; IDA PMID:19796622; 3 more
- Sertad1: is active in, IBA | located in, IDA (part of cardiac muscle cell) PMID:24211589; IEA; ISO PMID:16098148
- Nkx2-5: is active in, IBA | located in, IDA PMID:14550786; IDA PMID:15653675; EXP PMID:19483677; IDA PMID:21931855; 3 more
- E2f7: located in, IDA PMID:12893818; IEA
- Nap1l4: is active in, IBA | located in, EXP PMID:21333655; IEA; ISS; ISO
- Rnf112: located in, IDA PMID:24359566; IDA PMID:26951452; IDA PMID:27918959; IDA PMID:9806830; 1 more
- Scnm1: is active in, IBA | located in, IDA PMID:12920299
- Papss2: is active in, ISO
- Fbxo28 (F-box protein 28): located in, EXP PMID:38696123; EXP PMID:38960234; IEA; ISO
- Sox9: is active in, IBA; ISO | located in, IDA PMID:10805756; IDA PMID:12133909; IDA PMID:12782625; IDA (part of Sertoli cell) PMID:12915303; 27 more
- Prrx1: is active in, IBA | located in, IDA PMID:11748565; IDA PMID:23447615; EXP PMID:35589735; IEA
- Mdm2 (MDM2 proto-oncogene): located in, IDA PMID:11718560; IDA PMID:12154087; IDA PMID:12927808; IDA PMID:14767071; 6 more
- Pkp1: is active in, IBA | located in, IDA PMID:27015268; IDA PMID:27375112; ISS; IEA; 1 more
- Ncapg2: is active in, IDA PMID:16673016; IBA | located in, IEA
- Sox21 (SRY (sex determining region Y)-box 21): is active in, IBA | located in, IC PMID:12446692; IEA
- Acss2: is active in, IMP PMID:37183518 | located in, IDA PMID:28552616; IDA PMID:28562591; IEA; ISO
- Lmnb2: located in, IDA PMID:22349700
- Purb: is active in, IBA; ISO | located in, IDA PMID:15282343; IDA PMID:33743134; ISS; IEA; 1 more
- Zfp521 (zinc finger protein 521): is active in, IBA | located in, IEA; ISO PMID:12393497
- Foxl2: is active in, IBA | located in, IDA PMID:15056605; IDA PMID:19797124; IDA PMID:21991325; ISS; 2 more
- Fgf14: is active in, IBA | located in, IDA PMID:10644718; IEA
- Cripto: located in, IDA PMID:8588926
- Pak1: located in, IDA (part of epidermis) PMID:12950086
- Mapkapk5: is active in, IBA | located in, IDA PMID:15538386; IDA PMID:15577943; IDA PMID:16973613; IDA PMID:20640477; 1 more
- Qrich2: located in, IDA PMID:30683861; IEA
- Hamp: located in, IDA PMID:11113132
- Pes1: located in, IDA PMID:11112348; IEA
- Casc3: located in, IDA PMID:12843282; IEA; ISO
- Ip6k3: is active in, IBA | located in, IDA PMID:11502751
- Epm2a: is active in, IBA | located in, IDA PMID:17908927; IEA; ISO
- Rrp1b: is active in, IBA | located in, IDA PMID:19710015
- Foxm1: is active in, IBA | located in, IDA PMID:17261592; IEA
- Prkx: located in, IDA PMID:21684272; IEA; ISO
- Pik3r2: located in, IDA PMID:20348926; IDA PMID:25217619
- Pkia: is active in, IBA | located in, IDA PMID:7836431
- Ccnt2: is active in, IBA | located in, EXP PMID:23060074; ISS; IEA; ISO; 1 more
- Rorc: is active in, IBA | located in, IDA PMID:18368049; EXP PMID:21853531; IDA PMID:22753030; IDA PMID:23723244; 3 more
- Duxbl1: located in, IDA PMID:20063414; IEA
- Obscn: located in, EXP PMID:23392350; IEA
- H2al2a: is active in, IBA | located in, IDA (part of spermatid) PMID:17261847; IEA
- Ppp4c (protein phosphatase 4, catalytic subunit): is active in, IBA | located in, IDA (part of liver) PMID:20876121; IEA; ISO
- Parp1: is active in, IDA PMID:28991266; ISO | located in, TAS PMID:12065591; IDA PMID:19470756; IDA PMID:25936915; IEA; 2 more
- Ctnnd1: is active in, IBA | located in, EXP PMID:15138284; IDA PMID:17344476; IDA PMID:15138284; IMP PMID:15138284; 2 more
- Trp53rkb: is active in, IBA | located in, ISS; IEA; ISO; ISO PMID:11546806; 1 more
- Foxk2: is active in, IDA PMID:38735474; IBA | located in, IDA PMID:16376864; IDA PMID:25402684; IEA; ISO
- Huwe1: is active in, IBA | located in, EXP PMID:17823942; ISS; IEA; ISO
- Phf12: is active in, IBA | located in, ISS; IEA; ISO; ISO PMID:11390640
- Baz1a: located in, EXP PMID:12434153; IEA; ISO
- Zfp518b (zinc finger protein 518B): is active in, IBA | located in, EXP PMID:25680957; IEA
- Csnk1e: is active in, IBA | located in, IDA PMID:19414593; IEA
- Tubd1: located in, IDA PMID:10753753; IEA
- Tsc22d1: is active in, IBA | located in, EXP PMID:1587811; IDA (part of mammary gland) PMID:19745830; ISS; IEA; 1 more
- Bag6: located in, IDA PMID:21460186; ISS; IEA; ISO
- Mcidas: is active in, IC PMID:35087169; IBA | located in, EXP PMID:21543332; ISS; IEA; ISO
- Tet3: is active in, IBA | located in, EXP PMID:21892189; EXP PMID:25557551; EXP PMID:26774490; EXP PMID:28930672; 2 more
- Platr22: is active in, IDA PMID:26048247
- Cdc25b: is active in, IBA | located in, IDA PMID:20083600; IEA
- Piwil1: is active in, IBA | located in, IDA PMID:21539824
- Sox30: is active in, IBA | located in, EXP PMID:25609838; IDA PMID:29848638; IDA PMID:29866902; ISS; 2 more
- Topbp1: located in, NAS PMID:22369660; ISS; IEA; ISO
- Hsf1 (heat shock factor 1): is active in, IBA | located in, IDA PMID:11032181; IDA PMID:18434628; EXP PMID:26159920; IEA; 1 more
- Hoxd1 (homeobox D1): is active in, IBA | located in, IDA (part of diencephalon) PMID:11209945; IDA (part of hypothalamus) PMID:11209945; IDA (part of thalamus) PMID:11209945; IEA
- Rbbp4: is active in, IBA | located in, NAS PMID:14609955; IDA (part of early embryonic cell (metazoa); part of embryo) PMID:20720167; IDA PMID:22770845; IDA PMID:28053041; 4 more
- Pycard: is active in, IBA | located in, IDA PMID:21892172; IDA PMID:24407287; ISS; IEA; 1 more
- Smarca5: is active in, IDA PMID:36200826; IBA; ISO | located in, EXP PMID:11532953; IDA PMID:11980720; IDA PMID:16880268; IEA; 1 more
- Bnip3: is active in, IBA | located in, ISS; ISO; IEA
- Usp45: located in, ISS; IEA; ISO PMID:25538220
- Khdrbs2: is active in, IBA | located in, TAS PMID:10077576; IEA
- Mki67: is active in, IBA | located in, EXP PMID:12355204; IDA (part of first polar body) PMID:15237214; IDA (part of second polar body) PMID:15237214; IDA PMID:16314515; 16 more
- Chtf18: is active in, IBA | located in, IDA (part of spermatocyte) PMID:18250106; IDA (part of germ cell of ovary) PMID:18250106; IDA (part of germ cell of testis) PMID:18250106; IDA (part of genital tubercle of female) PMID:18250106; 1 more
- Mcm3ap: is active in, IBA | located in, IDA PMID:10733502; EXP PMID:20507984; IEA; ISO
- Meis1 (Meis homeobox 1): is active in, IBA | located in, IDA (part of telencephalon) PMID:10842069; IDA (part of mesenchymal stem cell; part of vagina) PMID:15617687; IDA (part of mesenchymal stem cell; part of cervix uteri) PMID:15617687; IDA (part of mesenchymal stem cell; part of pancreas primordium) PMID:17049510; 4 more
- Mmp12: located in, IDA PMID:24784232; IEA; ISO
- Nr1d2: is active in, IBA | located in, IDA PMID:29508494; EXP PMID:29533925; ISS; IEA; 1 more
- Cdt1: is active in, IBA | located in, IDA PMID:14993212; IEA; ISO; ISO PMID:24217620
- Nfe2: is active in, IBA | located in, IDA PMID:7995373
- Pcgf3: located in, EXP PMID:28596365; IEA; ISO
- Maml1: located in, IDA PMID:15019995; IEA; ISO; ISO PMID:12370315
- Xpc: is active in, IDA PMID:19644500; IBA | located in, IDA PMID:12815074; IEA; ISS; ISO
- Psen1: located in, IDA PMID:12794186; IEA; ISO
- Med1: located in, IDA (part of hepatocyte; part of liver) PMID:15150259; IDA PMID:18722179; IEA; ISO
- Tesc: is active in, IBA | located in, IDA PMID:14661968; ISS; IEA; ISO
- Gzma: located in, IDA PMID:1860869
- Tbx2: is active in, IBA | located in, IDA (part of heart) PMID:15042700; IDA PMID:18025091; IDA PMID:26486273; IDA PMID:26971330; 5 more
- Ppara: is active in, IBA; ISO | located in, TAS PMID:10377439; EXP PMID:20159955; IEA; ISO
- Pkm: is active in, ISO; ISS | located in, ISS; IEA; ISO
- Cdk8: is active in, IBA | located in, IEA; ISO PMID:16109376
- Ube3a: located in, IDA PMID:9182527; IEA
- Pbk: located in, ISO | part of, IEA
- Cirbp (cold inducible RNA binding protein): located in, IDA PMID:17967451; ISS; ISO
- Zfp706: located in, IDA PMID:24412312; IEA
- Desi1 (desumoylating isopeptidase 1): located in, EXP PMID:22370726; IEA; ISO
- Bach2: is active in, IBA | located in, IDA PMID:8887638; IEA; ISO
- Prx: is active in, IBA | located in, EXP PMID:10671475; IDA PMID:15282162; IEA; ISO
- Zfp462: is active in, IBA | located in, IDA PMID:17353115; EXP PMID:20219459; EXP PMID:21570965; IEA; 1 more
- Hdac1: located in, IDA PMID:11115394; IDA (part of early embryonic cell (metazoa); part of embryo) PMID:20720167; EXP PMID:21454521; IDA (part of T cell) PMID:21874024; 4 more
- Nsmf: is active in, IBA | located in, IDA PMID:20025934; IEA; ISO
- Mta2: located in, IDA PMID:11749719; IDA PMID:16462733; IDA (part of early embryonic cell (metazoa); part of 1-cell stage embryo) PMID:20720167; IDA (part of early embryonic cell (metazoa); part of 2-cell stage embryo) PMID:20720167; 4 more

Identifier: GO:0005634
Synonyms: cell nucleus
Parent terms: is a intracellular membrane-bounded organelle
Child terms with annotated genes: nuclear envelope (553); nuclear microtubule (1); nuclear lumen (5894); nuclear inclusion body (13); germ cell nucleus (32); megasporocyte nucleus (1); pronucleus (24); nuclear protein-containing complex (2405)
